Phenotype: Absent scrotum
Species: Homo sapiens
Database: Human Phenotype Ontology gene annotations
Description: Congenital absence of the scrotum.
Identifier: HP:0008707
Parent terms: is a Abnormal scrotum morphology

Genes with this phenotype in their diseases (2):
- HSD3B2 (hydroxy-delta-5-steroid dehydrogenase, 3 beta- and steroid delta-isomerase 2): congenital adrenal hyperplasia due to 3-beta-hydroxysteroid dehydrogenase deficiency (OMIM:201810)
- MAB21L1 (mab-21 like 1): cerebellar, ocular, craniofacial, and genital syndrome (OMIM:618479, 1/1); Cerebello-oculo-facio-genital syndrome (ORPHA:495875, very frequent)
